familial hypercholanemia 3
Homo sapiens, Alliance of Genome Resources disease annotations

A steroid inherited metabolic disorder characterized by onset of symptoms, including jaundice and failure to thrive, in early infancy that has material basis in homozygous or compound heterozygous mutation in the BAAT gene on chromosome 9q31.

Identifier: DOID:0061180
Synonyms: BAAT-RELATED CONDITION; BACD1; BILE ACID CONJUGATION DEFECT 1; FHCA3; Hypercholanemia, familial 3
Parent terms: is a autosomal recessive disease; is a Avitaminosis; is a Familial Hypercholanemia
Evidence codes: IAGP association of genotype and phenotype

Associated genes (1):
- BAAT (bile acid-CoA:amino acid N-acyltransferase): implicated, IAGP
